# autosomal hemophilia A

Organism: Xenopus tropicalis
Source: Alliance of Genome Resources disease annotations
Evidence codes: IEA electronic annotation

A hemophilia characterized by autosomal inheritance of a Factor VIII deficiency.

Associated genes (2):
- LOC101734074 (interferon lambda-3): implicated via orthology, IEA based on IFNL4 (Hsa)
- f8 (coagulation factor 8): implicated via orthology, IEA based on F8 (Hsa), F8 (Rno)

Identifier: DOID:0111823
Synonyms: autosomal factor VIII deficiency
Parent terms: is a autosomal genetic disease; is a hemophilia; is a factor VIII deficiency
